Set: Prominent Glabella
Species: Homo sapiens
Database: Harmonizome dataset DisGeNET Gene-Phenotype Associations
Description: Forward protrusion of the glabella. (Human Phenotype Ontology, HP_0002057)
Link: https://www.disgenet.org/browser/0/1/0/C1860247
Set type: phenotype
Association: gene-phenotype associations curated from genetic association studies
Measurement: genetic association by data aggregation from genome-wide association and other genetic association studies

Genes (13):
ALX1, CDK13, CNTNAP2, CPLX1, CTBP1, FBN2, FGFRL1, LETM1, NBAS, NRXN1, NSD2, RSPO2, ZEB2
